# inherited epidermolysis bullosa

Organism: Homo sapiens
Source: GenCC gene-disease validity submissions

Genes (1):
- JUP (junction plakoglobin): strong (autosomal recessive, Genomics England PanelApp)

Identifier: MONDO:0019276
